Cell type: Multiple myeloma(MM) cell, Bone marrow, Myeloma
Species: Homo sapiens
Database: CellMarker 2.0
Papers: The future of myeloma precision medicine: integrating the compendium of known drug resistance mechanisms with emerging tumor profiling technologies. Leukemia 2019 (PMID 30683909)
Tissue: Bone marrow
Condition: Myeloma

Marker genes (1):
- SDC1 (syndecan 1): reported as CD138; experiment (PMID 30683909)
